Nuclear Receptors in Lipid Metabolism and Toxicity(Homo sapiens)
Homo sapiens, Harmonizome dataset WikiPathways Pathways

Link: http://www.wikipathways.org/instance/WP299_r78587
Set type: pathway

Genes (35):
ABCA1, ABCB1, ABCB11, ABCB4, ABCC2, ABCC3, ABCD2, ABCD3, ABCG1, ABCG5, CYP1A2, CYP24A1, CYP26A1, CYP27B1, CYP2B6, CYP2C9, CYP2E1, CYP3A4, CYP4A11, CYP4B1, CYP7A1, CYP8B1, MIR33A, MIR33B, NR1H3,
NR1H4, NR1I2, NR1I3, PPARA, PPARD, PPARG, RARA, RARB, RARG, VDR
